# LINC00559

Organism: Homo sapiens
Source: Enrichr library lncHUB lncRNA Co-Expression
Set type: genes whose expression correlates most with the named gene across public RNA-seq samples
Resource: https://amp.pharm.mssm.edu/lnchub/

Genes (100):
ANKRD36, ASB18, CATSPER4, CBLL2, CD160, CRX, CST8, CYLC2, DAOA, DEFB105A, DEFB118, DEPDC4, DIP2C-AS1, DKKL1, DSPP, ELOA2, ELOA3BP, ELOA3DP, ELOA3P, FAM221B, GABPB2, GJD4, GLT6D1, GOLGA6A, GOLGA6B,
GOLGA6C, GOLGA6D, GOLGA6L2, GOLGA8F, GOLGA8G, IL23R, KIR3DX1, LYPD4, MSANTD1, NCR1, NFILZ, NTMT2, OR10K1, OR12D3, OR14J1, OR1E2, OR2AE1, OR2B3, OR4K2, OR5A1, OR5AP2, OR5W2, OR6S1, OR9Q1, PCDHB1,
POU5F2, PREX2, PROP1, PRSS37, SEC14L3, SHOX, SLC19A4P, SLC35G3, SLC35G4, SLC35G5, SLC60A2, SPATA3, SPATA31G1, STPG2, SUMO4, TAAR5, TAS2R3, TEX54, TMEM225, TMEM271, TRIM75, UBE3D, USP17L10, USP17L11, USP17L12,
USP17L13, USP17L15, USP17L17, USP17L18, USP17L19, USP17L2, USP17L20, USP17L21, USP17L22, USP17L23, USP17L24, USP17L25, USP17L26, USP17L27, USP17L28, USP17L29, USP17L30, USP17L5, USP17L7, ZNF527, ZNF546, ZNF570, ZNF571, ZNF611, ZNF793
